Endothelial cells, Placentas
Homo sapiens, singleCellBase

Subtypes: Vascular endothelial cells
Papers: Integrative single-cell and cell-free plasma RNA transcriptomics elucidates placental cellular dynamics
Tissue: Placentas

Markers, PMID 28830992 (4):
CD34, CDH5, ICAM1, PLVAP
